Relations of Homo sapiens STAP1 in MSigDB transcription factor motif sets, through Pathway Commons

STAP1 has its expression controlled by ETS2; FOXA1; FOXF2; FOXJ1; SPI1; STAT6.